Organism: Macaca mulatta
Source: Gene Ontology annotations
Aspect: biological process
Evidence codes: IEA electronic annotation

Genes annotated directly (1):
- TNFAIP3 (TNF alpha induced protein 3): involved in, IEA

GO term: negative regulation of nucleotide-binding oligomerization domain containing 1 signaling pathway
Any process that stops, prevents, or reduces the frequency, rate, or extent of the nucleotide-binding oligomerization domain containing 1 (NOD1) pathway.
Identifier: GO:0070429
Synonyms: negative regulation of NOD1 signaling pathway; negative regulation of nucleotide-binding oligomerization domain containing 1 signalling pathway
Parent terms: is a negative regulation of nucleotide-binding domain, leucine rich repeat containing receptor signaling pathway; is a regulation of nucleotide-binding oligomerization domain containing 1 signaling pathway
Regulates: negatively regulates nucleotide-binding oligomerization domain containing 1 signaling pathway
